ZNF653 (Homo sapiens): relations recorded in curated interaction databases

ZNF653 interacts with ABRAXAS2 (BioGRID) [PMID 33961781]; ARRB2 (BioGRID) [PMID 33961781]; BABAM1 (BioGRID) [PMID 33961781]; BBX (BioGRID) [PMID 33961781]; C1QBP (BioGRID) [PMID 33961781]; C8orf33 (BioGRID) [PMID 33961781]; CEP76 (IntAct/BioGRID) [PMID 32296183]; CTBP1 (IntAct) [PMID 31041561]; DDX39A (BioGRID) [PMID 32393512]; DHX57 (BioGRID) [PMID 33961781]; H2AX (BioGRID) [PMID 33961781]; H2BC12L (IntAct/BioGRID) [PMID 30021884]; H2BC18 (IntAct/BioGRID) [PMID 30021884]; HMGN1 (IntAct/BioGRID) [PMID 30021884]; KBTBD6 (BioGRID) [PMID 33961781]; LONRF1 (IntAct/BioGRID) [PMID 32296183]; MAPRE1 (IntAct/BioGRID) [PMID 32296183]; NR5A1 (BioGRID/HPRD) [PMID 12920234]; NSD1 (BioGRID) [PMID 33961781]; NSUN5 (BioGRID) [PMID 33961781]; PHF8 (BioGRID) [PMID 33961781]; PIP5K1A (BioGRID) [PMID 33961781]; POGZ (BioGRID) [PMID 33961781]; POP1 (BioGRID) [PMID 33961781]; RBM19 (BioGRID) [PMID 33961781].
ZNF653 interacts with RBM23 (BioGRID) [PMID 33961781]; RNF187 (BioGRID) [PMID 33961781]; RNF220 (BioGRID) [PMID 33961781]; RPL26L1 (BioGRID) [PMID 33961781]; RPS8 (BioGRID) [PMID 33961781]; SLC16A11 (IntAct) [PMID 28666119]; SRPK1 (BioGRID) [PMID 33961781]; THAP11 (BioGRID) [PMID 33961781]; THUMPD3 (BioGRID) [PMID 33961781]; TRIM41 (IntAct/BioGRID) [PMID 32296183]; TRIM55 (BioGRID) [PMID 31391242]; TRIM63 (BioGRID) [PMID 31391242]; TUT7 (BioGRID) [PMID 33961781]; URB1 (BioGRID) [PMID 33961781]; UTP25 (BioGRID) [PMID 33961781]; YEATS2 (BioGRID) [PMID 33961781]; YTHDC2 (BioGRID) [PMID 33961781]; YTHDF1 (BioGRID) [PMID 33961781]; YY1AP1 (BioGRID) [PMID 33961781]; ZC3H8 (BioGRID) [PMID 33961781]; ZFP91 (BioGRID) [PMID 33961781]; ZHX1 (BioGRID) [PMID 33961781]; ZNF100 (BioGRID) [PMID 33961781]; ZNF346 (BioGRID) [PMID 33961781]; ZNF687 (BioGRID) [PMID 33961781].
ZNF653 interacts with ZNF708 (BioGRID) [PMID 33961781]; ZNF813 (BioGRID) [PMID 33961781]; ZZZ3 (BioGRID) [PMID 33961781].